GO term: proton transmembrane transport
Species: Dictyostelium discoideum
Database: Gene Ontology annotations
Description: The directed movement of a proton across a membrane.
Identifier: GO:1902600
Synonyms: hydrogen ion transmembrane transport; hydrogen transmembrane transport
Parent terms: is a monoatomic cation transmembrane transport
Child terms with annotated genes: energy coupled proton transmembrane transport, against electrochemical gradient (3); proton export across plasma membrane (1)
Aspect: biological process
Evidence codes: IBA biological aspect of ancestor; IEA electronic annotation; TAS traceable author statement

Genes annotated directly (2):
- DDB_G0275377 (hypothetical protein): involved in, IBA
- patB (P-type ATPase): acts upstream of or within, TAS PMID:9421912 | involved in, IBA

Genes annotated directly: involved in, IEA (44):
- vatH (vacuolar ATP synthase subunit H)
- DDB_G0281877 (hypothetical protein)
- vatP (vacuolar ATPase proteolipid subunit)
- ndufs8 (NADH dehydrogenase Fe-S protein 8)
- vatF (vacuolar H+ ATPase F subunit)
- cox3
- cytB
- DDB_G0277971 (vacuolar ATP synthase subunit G)
- ndufv2 (NADH dehydrogenase)
- cox1/2
- nad11
- DDB_G0278609 (hypothetical protein)
- nad2
- ndufv1 (NADH dehydrogenase ubiquinone flavoprotein 1)
- cxgS (cytochrome oxidase subunit VIIs)
- atp5b (ATP synthase beta chain, mitochondrial)
- atp1
- cyc1 (cytochrome c1)
- DDB_G0270104 (hypothetical protein)
- nad4L
- DDB_G0268360 (hypothetical protein)
- atp6
- vatD-1 (vacuolar ATPase subunit DVA41)
- DDB_G0269046 (NAD+ transhydrogenase)
- ndufs4 (ETC complex I subunit conserved family protein)
- vatD-2 (vacuolar ATPase subunit DVA41)
- DDB_G0269220 (cytochrome c oxidase subunit VIb)
- cxdA (cytochrome c oxidase subunit IV)
- nad1
- DDB_G0292830 (hypothetical protein)
- DDB_G0274141 (hypothetical protein)
- nad6
- ucr (Rieske iron-sulfur protein)
- DDB_G0286639 (hypothetical protein)
- nhe1 (Na-H exchanger)
- DDB_G0290253 (hypothetical protein)
- nad3
- cxgE (cytochrome c oxidase subunit VIIe)
- nad9
- DDB_G0274331 (vacuolar ATP synthase subunit D)
- atp9
- nad7
- vatC (H(+)-transporting ATPase)
- CAX1 (DUF307 family protein)

Genes annotated directly: involved in, IEA; IBA (4):
vatB vatM vatE vatA

Further genes annotated to more specific terms (3):
nad4, nad5, ndufs7
